Phenotype: larval fpCC neuron
Species: Drosophila melanogaster
Database: FlyBase phenotype annotations (phenotypic class, or the anatomical structure affected)
Description: Larval primary interneuron that is the most medial cell of the NB7-1 primary lineage (Schmid et al., 1999). It projects anteriorly in a medial fascicle of the ipsilateral connective, then across the anterior commissure and then anteriorly in the contralateral connective (Schmid et al., 1999).
Identifier: FBbt:00001449
Synonyms: FP cell; fpCC; friend of pCC cell
Parent terms: is a lineage NB7-1 primary interneuron; is a larval interneuron; part of larval ventral nerve cord

Genes whose perturbation gives this phenotype (1):
- hb (hunchback): hb<12> PMID:11861485
